Rubus idaeus: curated Gene Ontology annotations
Source: UniProt-GOA
Evidence codes: ISS sequence or structural similarity

phenylalanine ammonia-lyase activity (molecular function, GO:0045548)
- PAL1 (Phenylalanine ammonia-lyase 1): enables, ISS

protein homodimerization activity (molecular function, GO:0042803)
- PKS5 (Polyketide synthase 5): enables, ISS
- PKS4 (Polyketide synthase 4): enables, ISS
- PKS2 (Inactive polyketide synthase 2): enables, ISS
- PKS1 (Polyketide synthase 1): enables, ISS
- PKS3 (Polyketide synthase 3): enables, ISS
